# PPARGC1A mouse

Organism: Mus musculus
Source: Enrichr library TRRUST Transcription Factors 2019
Set type: curated targets of a transcription factor
Resource: https://www.grnpedia.org/trrust/

Genes (20):
Apoa4, Cav3, Cidea, Cpt1b, Cyp11b2, G6pc1, Hamp, Hnf4a, Lhb, Nrf1, Nr1i2, Pdhx, Pitx3, Ppara, Mbp, Srebf2, Tfam, Tfb1m, Tfb2m, Ucp1
